# nail disease

Organism: Rattus norvegicus
Source: Rat Genome Database disease ontology annotations
Evidence codes: ISO sequence orthology

An integumentary system disease that is located in nail.

Genes annotated directly (3):
- Foxn1 (forkhead box N1): ISO PMID:10206641
- Tinf2 (TERF1 interacting nuclear factor 2): ISO from CTD PMID:18252230
- Lama3 (laminin subunit alpha 3): ISO from CTD PMID:12915477

Further genes annotated to more specific terms (72):
Aire, Arid1b, Atp6v1b2, Atp6v1c1, Bclaf1, Card9, Cast, Catsperq, Cdc45, Cdh1, Cdk11b, Celsr1, Cirop, Clec7a, Col7a1, Ctsk, Dcun1d2, Ep300, Ercc2, Fzd6, Gatad1, Gatad2b, Gja1, Gjb6, Gnas,
Gpr33-ps1, Gtf2h5, Hoxc13, Il17f, Il17ra, Il17rc, Il21r, Jak3, Kcnh1, Kcnq3, Krt14, Krt16, Krt17, Krt85, Ldb1, Lmx1b, Map3k7, Mapk8, Mplkip, Msx1, Ntrk1, Opa1, Pex1, Pex26, Pex6,
Pigf, Plcd1, Plec, Poc1a, Psat1, Rela, Ripk4, Rnu6atac, Rp1l1, Rspo4, Sash1, Setbp1, Slc25a16, Smarcad1, Sox9, Srebf2, Stat1, Tbc1d24, Tnr, Tp63, Traf3ip2, Wnt7a

Identifier: DOID:4123
Synonyms: nail diseases
Parent terms: is a integumentary system disease; is a skin disease
Child terms with annotated genes: pachyonychia congenita (2); T-cell immunodeficiency, congenital alopecia, and nail dystrophy (1); dermatopathia pigmentosa reticularis (1); pure hair and nail ectodermal dysplasia (2); photosensitive trichothiodystrophy 1 (4); tinea unguium (4); chronic mucocutaneous candidiasis (13); Onycholysis (13); Malformed Nails (39); Epidermolysis Bullosa Simplex 5D with Nail Dystrophy (6); T-CELL LYMPHOPENIA, INFANTILE, WITH OR WITHOUT NAIL DYSTROPHY, AUTOSOMAL DOMINANT (1); Basaran Yilmaz Syndrome (1); Leukonychia Totalis (2); nail-patella syndrome (2)
